Organism: Rattus norvegicus
Source: Gene Ontology annotations
Aspect: cellular component
Evidence codes: IEA electronic annotation; ISO sequence orthology; ISS sequence or structural similarity

Genes annotated directly (6):
- Rab30 (RAB30, member RAS oncogene family): located in, IEA; ISO
- Plekhm1 (pleckstrin homology and RUN domain containing M1): located in, ISS; IEA; ISO
- RT1-Db1 (RT1 class II, locus Db1): located in, ISO
- Stx17 (syntaxin 17): located in, ISS; ISO
- RT1-Da (RT1 class II, locus Da): located in, ISO
- Rab39a (RAB39A, member RAS oncogene family): located in, IEA; ISO

GO term: autolysosome membrane
A lipid bilayer that surrounds an autolysosome, a single-membrane-bounded vesicle in which endogenous cellular material is degraded.
Identifier: GO:0120281
Parent terms: is a lysosomal membrane; part of autolysosome
